# sodium,bicarbonate:chloride antiporter activity (GO:0140892)

Organism: Mus musculus
Source: miEAA, GO Annotations indirect mature

microRNAs (13):
- mmu-let-7b-5p
- mmu-miR-15a-5p
- mmu-miR-181a-5p
- mmu-miR-190a-5p
- mmu-miR-24-3p
- mmu-miR-26a-5p
- mmu-miR-297a-5p
- mmu-miR-324-3p
- mmu-miR-343
- mmu-miR-3473c
- mmu-miR-541-5p
- mmu-miR-758-3p
- mmu-miR-7b-5p
